GO2001243 negative regulation of intrinsic apoptotic signaling pathway
Homo sapiens, miEAA, miRWalk GO mature

microRNAs (15):
hsa-let-7c-5p hsa-let-7g-5p hsa-miR-122-5p hsa-miR-132-3p hsa-miR-133a-3p hsa-miR-15b-5p hsa-miR-196a-5p hsa-miR-205-5p hsa-miR-23b-3p hsa-miR-30a-5p hsa-miR-320a-3p hsa-miR-33a-5p hsa-miR-484 hsa-mir-491 hsa-miR-491-5p
